Wolfram syndrome 1
Xenopus tropicalis, Alliance of Genome Resources disease annotations

An autosomal recessive disease that is characterized by diabetes mellitus, optic atrophy, and deafness as well as various other possible disorders and has material basis in autosomal recessive inheritance of homozygous or compound heterozygous mutation in the WFS1 gene on chromosome 4p16.1.

Identifier: DOID:0110629
Synonyms: diabetes mellitus AND insipidus with optic atrophy AND deafness; WFS1
Parent terms: is a autosomal recessive disease; is a Wolfram syndrome
Evidence codes: IEA electronic annotation

Associated genes (1):
- wfs1 (Wolfram syndrome 1 (wolframin)): implicated via orthology, IEA based on WFS1 (Hsa), Wfs1 (Mmu), wfs1 (Dme)
